YD8 UPPER AERODIGESTIVE TRACT
Homo sapiens, Enrichr library Cancer Cell Line Encyclopedia

Set type: genes highly expressed in a cancer cell line relative to other lines
Resource: https://portals.broadinstitute.org/ccle/home

Genes (58):
- NATD1 (N-acetyltransferase domain containing 1)
- CPA3 (carboxypeptidase A3)
- LINC00685 (long independently transcribed non-coding RNA 685)
- ERMAP (erythroblast membrane associated protein (Scianna blood group))
- CCN5 (cellular communication network factor 5)
- CBLN3 (cerebellin 3 precursor)
- LOC100507033
- FBLN2 (fibulin 2)
- DIO2 (iodothyronine deiodinase 2)
- SLC52A1 (solute carrier family 52 member 1)
- PAMR1 (peptidase domain containing associated with muscle regeneration 1)
- MMP13 (matrix metallopeptidase 13)
- VASH1 (vasohibin 1)
- ZFYVE1 (zinc finger FYVE-type containing 1)
- OR51M1 (olfactory receptor family 51 subfamily M member 1)
- CPA4 (carboxypeptidase A4)
- FOXL2 (forkhead box L2)
- SYT15 (synaptotagmin 15)
- SLIT3 (slit guidance ligand 3)
- TRIML2 (tripartite motif family like 2)
- POM121L9P (POM121 transmembrane nucleoporin like 9, pseudogene)
- BICD1 (BICD cargo adaptor 1)
- RTP3 (receptor transporter protein 3)
- RAB12 (RAB12, member RAS oncogene family)
- PLA2R1 (phospholipase A2 receptor 1)
- PAPLN (papilin, proteoglycan like sulfated glycoprotein)
- IPO8 (importin 8)
- LOC283104
- FIBIN (fin bud initiation factor homolog)
- ADAMTS16 (ADAM metallopeptidase with thrombospondin type 1 motif 16)
- STAT2 (signal transducer and activator of transcription 2)
- RLF (RLF zinc finger)
- ADAMTS14 (ADAM metallopeptidase with thrombospondin type 1 motif 14)
- ARSI (arylsulfatase family member I)
- SMPX (small muscle protein X-linked)
- ZSWIM8 (zinc finger SWIM-type containing 8)
- HAPLN1 (hyaluronan and proteoglycan link protein 1)
- SPON2 (spondin 2)
- CD14 (CD14 molecule)
- NYAP2 (neuronal tyrosine-phosphorylated phosphoinositide-3-kinase adaptor 2)
- TECPR2 (tectonin beta-propeller repeat containing 2)
- B4GALNT2 (beta-1,4-N-acetyl-galactosaminyltransferase 2 (SID blood group))
- LOC643650
- EFNB3 (ephrin B3)
- GGT5 (gamma-glutamyltransferase 5)
- NPBWR1 (neuropeptides B and W receptor 1)
- LOC286190
- CPZ (carboxypeptidase Z)
- ZFX (zinc finger protein X-linked)
- ZRANB1 (zinc finger RANBP2-type containing 1)
- EBF4 (EBF transcription factor 4)
- SPECC1 (sperm antigen with calponin homology and coiled-coil domains 1)
- LOC440028
- CNN1 (calponin 1)
- EPYC (epiphycan)
- DCLK2 (doublecortin like kinase 2)
- ALG10 (ALG10 alpha-1,2-glucosyltransferase)
- LTBP2 (latent transforming growth factor beta binding protein 2)
